GO term: proteolysis
Species: Homo sapiens
Database: Gene Ontology annotations
Description: The hydrolysis of proteins into smaller polypeptides and/or amino acids by cleavage of their peptide bonds.
Identifier: GO:0006508
Synonyms: peptidolysis
Parent terms: is a protein metabolic process
Child terms with annotated genes: protein processing (196); membrane protein proteolysis (34); self proteolysis (8)
Aspect: biological process
Evidence codes: IBA biological aspect of ancestor; IC inferred by curator; IDA direct assay; IEA electronic annotation; IGI genetic interaction; IMP mutant phenotype; ISS sequence or structural similarity; NAS non-traceable author statement; TAS traceable author statement

Genes annotated directly (206):
- MBTPS1: involved in, IMP PMID:21719679; TAS PMID:9809072; IEA
- CAPN10: involved in, IMP PMID:15044459; IEA; IBA
- GGT1: involved in, IMP PMID:14754911
- ACE: involved in, TAS PMID:2554286; IEA
- PSMC4: involved in, TAS PMID:8603043
- HTRA3: involved in, IDA (has input ACTB) PMID:18387192; IDA PMID:22229724; IEA; IBA
- MMP7: involved in, TAS PMID:1497627; IDA PMID:15297466; IDA PMID:26482249; IEA
- MMP24: involved in, TAS PMID:10363975; IEA; ISS
- CASP6: involved in, IDA PMID:12888622; TAS PMID:7796396; IEA
- PRSS56 (serine protease 56): involved in, IEA; ISS; IBA
- FBXL2 (F-box and leucine rich repeat protein 2): involved in, TAS PMID:10531035
- NCSTN: involved in, NAS PMID:10993067
- CPB2: involved in, TAS PMID:10651877; TAS PMID:1939207; IEA; IBA
- ZMPSTE24: involved in, TAS PMID:10373325; IEA
- SPCS3: involved in, IDA PMID:27499293
- ST14: involved in, TAS PMID:10373424; IDA (has input PRSS8; has input EGFR) PMID:19911255; IEA
- TMPRSS3: involved in, NAS PMID:11068177; IEA
- CLPX: involved in, IDA PMID:15522782
- TMPRSS4: involved in, NAS PMID:10825129; IDA PMID:24434139; IEA
- F11: involved in, NAS PMID:10823824; IEA
- PRSS57: involved in, IDA PMID:22474388; IDA PMID:25156428; IEA
- ATG4B: involved in, IDA PMID:15169837; IDA PMID:18387192; IDA PMID:21177865
- XPNPEP3: involved in, IDA PMID:28476889; IBA
- MMP2: involved in, IDA (has input SNCA; occurs in extracellular region) PMID:15863497; TAS PMID:2834383; IEA
- CTSA: involved in, IDA (part of negative regulation of chaperone-mediated autophagy; has input LAMP2; occurs in lysosomal membrane) PMID:12505983; IEA
- CTSO: involved in, TAS PMID:7929457; IEA
- PRSS33: involved in, IDA PMID:12795636; IEA; IBA
- CFH: involved in, IDA PMID:28671664
- CTSD: involved in, IDA (has input APOE) PMID:16997486; IMP PMID:17188016; IEA; IBA
- CTSZ: involved in, IMP (has input ENO1; has input ENO2) PMID:19433310; TAS PMID:9642240; IEA
- SPG7 (SPG7 matrix AAA peptidase subunit, paraplegin): involved in, TAS PMID:9635427; IEA
- GGT5 (gamma-glutamyltransferase 5): involved in, IDA PMID:1676842
- F8: involved in, IDA PMID:1730085
- ADAMTS4: involved in, TAS PMID:10751421; IEA; IBA
- TASP1: involved in, IMP PMID:22829979
- MMP10: involved in, TAS PMID:2844164; IEA
- TRABD2A: involved in, IDA (has input WNT3A; part of negative regulation of Wnt signaling pathway) PMID:22726442
- CPNE1: involved in, IMP (has input RELA; has input GTF2H4; has input RELB; has input REL) PMID:18212740
- CASP1: involved in, IDA PMID:12888622; IDA (has input ATXN3) PMID:24548080; TAS PMID:7876192; IEA
- PLAT: involved in, TAS PMID:3087818; IEA
- MASP2: involved in, IDA PMID:10679061; IDA PMID:11907111; IDA PMID:16116205; IDA PMID:22691502; 2 more
- ADAM17: involved in, IDA PMID:24227843; IEA
- CLPP: involved in, IDA PMID:15522782; IEA
- PRSS50 (serine protease 50): involved in, IDA PMID:17283160; IEA
- C3: involved in, IDA PMID:28671664
- ELANE: acts upstream of or within, IDA PMID:11907569 | involved in, IDA PMID:20421939; IEA; IBA
- UBD: involved in, NAS PMID:9368598
- NAALAD2: involved in, NAS PMID:10085079
- F9: involved in, IDA PMID:1730085; IDA PMID:20121197; IEA
- CTSG: acts upstream of or within, IDA PMID:11907569 | involved in, IDA PMID:11259672; IDA PMID:15100291; IDA PMID:1861080; IDA PMID:32144329; 1 more
- ATG4C: involved in, IDA PMID:21177865
- CASP3: involved in, IDA PMID:12888622; IDA PMID:17553422; IEA; IBA
- HTRA2 (HtrA serine peptidase 2): involved in, TAS PMID:10873535; IMP PMID:10971580; IMP PMID:11967569; IMP (has input MUL1; part of cellular response to oxidative stress) PMID:24709290; 2 more
- MMP19: involved in, NAS PMID:9020145; IEA
- PCSK1: involved in, TAS PMID:9207799; IEA
- CASP4: involved in, TAS PMID:7797510; IEA
- VHL: involved in, TAS PMID:10353251
- SPCS1: involved in, TAS PMID:8632014
- F2: involved in, NAS PMID:12524220; IDA PMID:22457833; TAS PMID:7507931; IEA
- PAPPA2: involved in, IDA PMID:11264294; IBA
- CTSL: involved in, IDA PMID:21326229; IDA (occurs in kidney) PMID:8811434; IEA
- FCN1: involved in, IDA PMID:16116205
- PRSS22: involved in, IDA PMID:11602603; IEA
- MBL2: involved in, IDA PMID:22691502
- FBXO6: involved in, TAS PMID:10531035
- APEH: involved in, IDA PMID:17241160; IEA
- CELA3B: involved in, TAS PMID:2460440; IEA; IBA
- F12: involved in, IDA PMID:18725990; IEA
- CFI: involved in, IDA PMID:28671664; IEA
- MMP9: involved in, IDA (has input SNCA; occurs in extracellular region) PMID:15863497; IDA (has input SNCA) PMID:19022250; IDA (has input CNGA3; has input CNGA1) PMID:24164424; IDA PMID:2551898; 1 more
- FCN3: involved in, IDA PMID:11907111
- FAP: involved in, IDA PMID:10455171; IMP PMID:9065413; IEA; IBA
- FBXW2: involved in, TAS PMID:10531035
- MMP16: involved in, TAS (has input LRP1) PMID:14645246; IDA (has input PRNP) PMID:24970228; IEA
- DPP4: involved in, IDA PMID:27198182; IEA; IBA
- ACAN (aggrecan): involved in, NAS PMID:1569188
- TPP2: involved in, TAS PMID:9974389; IEA
- CAPN3: involved in, IDA (has input TTN; has input UniProtKB:Q9WV06) PMID:18310072; IDA PMID:19386580; IDA (has input PIAS3) PMID:20694146; IDA (has input SPTAN1) PMID:9642272; 2 more
- PITRM1: involved in, IDA PMID:10360838; IMP PMID:16849325; IDA PMID:19196155; IMP PMID:24931469; 1 more
- COLEC10: involved in, IDA PMID:24174618
- DPP8: involved in, NAS PMID:11012666; IEA; IBA
- SVBP: involved in, IDA PMID:29146869
- CTSH: involved in, TAS PMID:2849458; IDA PMID:6203523; IDA (occurs in kidney) PMID:8811434; IEA
- ENDOU: involved in, IDA PMID:2350438
- FCN2: involved in, IDA PMID:10679061
- TMPRSS11E: involved in, IEA; ISS
- MASP1: involved in, IDA PMID:10679061; IDA PMID:11907111; IDA PMID:16116205; IDA PMID:22691502; 2 more
- CASP7 (caspase 7): involved in, IDA PMID:12888622; IEA
- CTSF: involved in, TAS PMID:9822672; IEA
- PRSS3: involved in, IDA PMID:11827488; TAS PMID:2326201; IDA PMID:6698368; NAS PMID:8294000; 2 more
- CTSE: involved in, IDA (has input APOE) PMID:16997486; IEA; IBA
- REN: involved in, IDA PMID:12045255; IEA
- MME: involved in, IGI with UniProtKB:Q61391 (occurs in hippocampal formation; part of amyloid-beta clearance) PMID:14749444; IDA PMID:15100223; IDA (has input TAC1; has input KNG1; has input AGT; has input AGT; has input PENK) PMID:18539150; IDA (has input APP) PMID:18602473; 6 more
- MMP3: involved in, IDA (has input SPARC) PMID:12867428; IDA (has input SNCA; occurs in extracellular region; has input APOA1) PMID:15863497; IDA (has input SNCA) PMID:19022250; IDA (has input PARK7) PMID:20969476; 2 more
- MMP13 (matrix metallopeptidase 13): involved in, TAS PMID:8207000; IEA
- PLG: involved in, IMP PMID:18070902; IMP PMID:19270100; IDA PMID:9603964; IEA; 1 more
- ADAMTS5: involved in, TAS PMID:10438522; IEA; IBA
- MMP17 (matrix metallopeptidase 17): involved in, TAS (has input LRP1) PMID:14645246; IEA
- PREP: involved in, TAS PMID:9695945; IEA
- MMP11: involved in, TAS PMID:1701851; IEA
- MMP1: involved in, IDA (has input SNCA; occurs in extracellular region) PMID:15863497; IDA (has input SNCA) PMID:19022250; TAS PMID:2167156; IEA
- LCN1: involved in, TAS PMID:8999869
- BACE2: involved in, NAS PMID:10749877; IEA
- MMP8: involved in, IDA PMID:2164002; IEA
- PCSK2: involved in, IDA PMID:7626024; IEA
- COLEC11: involved in, IDA PMID:24174618
- TPP1: involved in, IMP PMID:10965052; IMP PMID:9295267; IEA; IBA
- ADAMTS13: involved in, IDA PMID:11535495; IEA; IBA
- CPQ (carboxypeptidase Q): involved in, IDA PMID:10206990; IBA; IEA
- KLK3: involved in, IMP (has input SEMG1; has input SEMG2) PMID:15563730; IEA
- PARL: involved in, IGI with UniProtKB:Q5XJY4 (has input PINK1) PMID:21138942; IMP (has input PINK1; occurs in mitochondrial inner membrane) PMID:21426348; IEA
- CPA3: involved in, TAS PMID:2708524; IEA; IBA
- LRP8: involved in, NAS PMID:11152697
- FBXO3: involved in, TAS PMID:10531035
- BLMH: involved in, TAS PMID:9546396; IEA
- CNDP1: acts upstream of or within, IDA PMID:24891507 | involved in, IBA
- CTRC: acts upstream of or within, IDA PMID:8635596 | involved in, TAS PMID:8635596; IEA; IBA
- KLK12: involved in, IDA PMID:21628462; IEA
- HABP2: acts upstream of or within, IDA PMID:11217080 | involved in, IEA; IBA
- MALT1: involved in, IDA PMID:18223652; IEA
- ADAM33: involved in, NAS PMID:11814695; IEA; IBA
- ATG4D: involved in, IDA PMID:21177865
- FBXO2: involved in, TAS PMID:10531035
- FOLH1: involved in, IDA PMID:12949938; NAS PMID:9375657
- NEDD8: involved in, TAS PMID:9694792
- TMPRSS7: involved in, IEA; ISS
- THBD: involved in, NAS PMID:12524220
- PRTN3: involved in, IMP PMID:22266279; IDA PMID:28240246; IEA; IBA
- MMP14: involved in, TAS (has input MMP2; has input LRP1) PMID:14645246; IDA (has input SNCA; occurs in extracellular region) PMID:15863497; IDA (has input PRNP) PMID:24970228; TAS PMID:8015608; 1 more
- AFG3L2: involved in, IMP PMID:27642048; IDA PMID:35912435; IEA
- LAP3: involved in, NAS PMID:1908238; IEA; IBA
- AZU1: involved in, IDA (has input IGFBP1; has input IGFBP2; has input IGFBP4) PMID:21550830; IEA
- WFDC2: involved in, TAS PMID:1686187
- CAPNS1: involved in, NAS PMID:16411745; NAS PMID:28319173
- CTSC: involved in, IDA (occurs in kidney) PMID:8811434; IEA
- MMP26: involved in, NAS PMID:10987280; IEA
- CUL7: involved in, NAS PMID:12481031
- KLKB1: involved in, TAS PMID:1993180; IDA PMID:874082; IEA
- TMPRSS5 (transmembrane serine protease 5): involved in, IMP PMID:17918732; IEA
- ADAMTS9: acts upstream of or within, IDA PMID:12514189 | involved in, IEA; IBA
- PLAU: involved in, TAS PMID:6589620; IEA
- F5: involved in, IDA PMID:14982929
- MMEL1: involved in, IDA (has input TAC1; has input AGT) PMID:18539150; IEA
- LNPEP: involved in, TAS PMID:8550619; IEA; IBA
- PEPD: involved in, IDA PMID:17081196; TAS PMID:1972707; IBA
- F3: involved in, IDA PMID:18640965
- TMPRSS2: involved in, IDA PMID:21068237; IDA PMID:24227843; IEA
- KLK13: involved in, NAS PMID:10766816; IEA
- VASH2: involved in, IDA PMID:29146869; IEA
- CPA1: involved in, TAS PMID:2920728; IEA; IBA
- PSMB11: acts upstream of or within, IDA PMID:17540904
- CTSB: involved in, TAS PMID:3463996; IDA PMID:7890620; IDA (occurs in kidney) PMID:8811434; IEA
- CTSK: involved in, TAS PMID:7818555; IEA
- VASH1: involved in, IDA PMID:29146869; IEA
- TMPRSS11D (transmembrane serine protease 11D): involved in, IDA PMID:24227843; IEA
- NAPSA: involved in, NAS PMID:9877162; IEA; IBA
- MMP15: involved in, TAS (has input LRP1) PMID:14645246; IEA
- FBXL6: involved in, TAS PMID:10531035
- CPB1: acts upstream of or within, IDA PMID:1370825 | involved in, IEA; IBA
- HPN: involved in, IDA (has input PLAU) PMID:16908524; IDA PMID:19843851; IDA (has input PRSS8; has input EGFR) PMID:19911255; IDA PMID:24227843; 1 more
- USP25: involved in, TAS PMID:10644437
- UFSP2: involved in, IMP PMID:25219498; IBA
- HGFAC: involved in, TAS PMID:8226803; IEA
- HTRA1: involved in, IEA; ISS; IBA
- F7: involved in, IDA PMID:18640965; IEA
- HTRA4: involved in, IDA (has input ACTB) PMID:18387192; IEA; IBA
- CFD: involved in, TAS PMID:1374388; IEA
- CASP8: involved in, IDA PMID:12620240; IDA PMID:12888622; IEA
- RNPEP: involved in, IC PMID:12119107; IEA; IBA
- TYSND1: involved in, IMP PMID:22002062
- UBE3A: involved in, TAS PMID:8221889
- RNPEPL1: involved in, IDA PMID:11017071; IEA; IBA
- PRSS2: involved in, IDA PMID:12731883; IEA; IBA
- F10: involved in, IDA PMID:14982929; IEA; IBA
- FAM111A: involved in, IDA PMID:32165630
- LACTB: involved in, IDA PMID:28329758; IBA
- CTSS: involved in, IDA PMID:12788072; TAS PMID:1373132; IDA PMID:22864553; IEA
- CPZ: involved in, TAS PMID:9099699; IEA
- LGMN: involved in, IEA; ISS; ISS (occurs in brain; has input SET); ISS PMID:9065484
- PHEX: involved in, IDA PMID:11409890; TAS PMID:9593714; IEA
- MMP25: involved in, NAS PMID:10706098; IEA
- KLK14: involved in, IDA PMID:15654974; IDA PMID:17110383; IDA PMID:17158887; IDA PMID:18482984; 1 more
- CAPN2: involved in, NAS PMID:28319173; IEA; ISS; IBA
- TBL1X: involved in, IMP PMID:18374649
- DPP3: involved in, IDA PMID:10387075; IDA PMID:9425109; IEA
- KLK4: involved in, NAS PMID:10438493; IEA
- MMP12: involved in, IMP PMID:19932771; IDA PMID:24784232; TAS PMID:8226919; IEA
- CAPN1: involved in, IDA PMID:16411745; NAS PMID:16411745; IDA PMID:21531719; IDA PMID:2400579; 4 more
- XPNPEP1: involved in, IDA PMID:11106490; IEA
- PSMB5: acts upstream of or within, IDA PMID:17540904
- BMP1: involved in, IDA PMID:16824737; IEA
- PROC: involved in, IDA PMID:12029084; NAS PMID:12052963; IEA; IBA
- CASP5 (caspase 5): involved in, TAS PMID:7797592; IEA
- BACE1: involved in, IDA PMID:10531052; IDA PMID:10677483; IEA
- OLR1: involved in, TAS PMID:9052782
- IDE: involved in, IDA (has input APP) PMID:18602473; IDA (has input INSL3; has input INS) PMID:20082125; IDA (has input UBC) PMID:21185309; IEA; 1 more
- TPSB2 (tryptase beta 2): involved in, IDA PMID:15567416; IEA; IBA
- ATG4A: involved in, IDA PMID:12473658; IDA PMID:15169837; IDA PMID:21177865
- TPSAB1 (tryptase alpha/beta 1): involved in, IDA PMID:29661938; IEA; IBA
- PM20D2: acts upstream of or within, IDA PMID:24891507 | involved in, IEA
- TRABD2B (TraB domain containing 2B): involved in, IDA (has input WNT3A; part of negative regulation of Wnt signaling pathway; causally upstream of positive regulation of protein oligomerization; has input WNT5A; part of negative regulation of Wnt signaling pathway) PMID:22726442
- PGC: involved in, TAS PMID:3335549; IEA; IBA
- PIP: involved in, IMP PMID:10713110; IBA
- MMP20: involved in, TAS PMID:9398237; IEA
- UBA3: involved in, TAS PMID:9694792
- SPRTN: involved in, IDA PMID:27852435; IDA PMID:27871365; IDA PMID:27871366; IDA PMID:32649882

Genes annotated directly: involved in, IEA (161):
ACE2, ACR, ADAM10, ADAM19, ADAM9, ADGB, AEBP1, AGBL1, AGBL2, AGBL3, AGBL4, AGBL5, AGTPBP1, AMZ1, AMZ2, ANPEP, APH1A, APH1B, ASPRV1, ASTL, C1R, C1RL, C1S, C2, CARD16,
CARD17P, CARD18, CASP10, CASP12, CASP14, CASP2, CASP9, CFB, CFLAR, CIROP, CMA1, CORIN, CPD, CPE, CPM, CPN1, CPVL, CPXM1, CPXM2, CTSV, CTSW, DPEP1, DPEP2, DPEP3, DPP10,
DPP6, DPP7, ECE1, ECE2, ECEL1, EEF1AKMT4-ECE2, ENPEP, ERVK-10, ERVK-18, ERVK-19, ERVK-21, ERVK-24, ERVK-25, ERVK-6, ERVK-7, ERVK-8, ERVK-9, ESPL1, FURIN, GZMA, GZMB, GZMH, GZMK, GZMM, HERV-K104,
HERVK_113, IMMP1L, IMMP2L, KEL, KLK1, KLK10, KLK11, KLK15, KLK2, KLK5, KLK6, KLK7, KLK8, KLK9, LMLN, LONP1, LONP2, LPA, LTA4H, MBTPS2, MEP1A, MEP1B, METAP1, METAP1D, METAP2,
MIPEP, MMP21, MMP23B, MMP27, MMP28, MST1, MST1L, NLN, OMA1, OVCH1, OVCH2, PCSK4, PCSK5, PCSK6, PCSK7, PCSK9, PGPEP1, PIGK, PMPCA, PMPCB, PRCP, PREPL, PRSS12, PRSS16, PRSS23,
PRSS27, PRSS36, PRSS37, PRSS41, PRSS46P, PRSS51, PRSS53, PRSS55, PRSS58, PRSS8, PSMD8, RBP3, SCPEP1, SCRN1, SCRN2, SCRN3, SENP1, SENP2, SENP3, SENP5, SENP6, SENP7, SENP8, THOP1, TINAG,
TLL1, TLL2, TMPRSS11A, TMPRSS11B, TMPRSS11F, TMPRSS12, TMPRSS13, TMPRSS15, TMPRSS6, TMPRSS9, UQCRC2

Genes annotated directly: involved in, IEA; IBA (84):
- ADAM22 (ADAM metallopeptidase domain 22)
- ADAM30 (ADAM metallopeptidase domain 30)
- CELA2B (chymotrypsin like elastase 2B)
- ADAM23 (ADAM metallopeptidase domain 23)
- PRSS45P (serine protease 45, pseudogene)
- ADAMTS8 (ADAM metallopeptidase with thrombospondin type 1 motif 8)
- NPEPPSP1 (NPEPPS pseudogene 1)
- ADAMTS16 (ADAM metallopeptidase with thrombospondin type 1 motif 16)
- YME1L1 (YME1 like 1 ATPase)
- ADAMTS15 (ADAM metallopeptidase with thrombospondin type 1 motif 15)
- NPEPPS (aminopeptidase puromycin sensitive)
- ADAMTS1 (ADAM metallopeptidase with thrombospondin type 1 motif 1)
- ERAP2 (endoplasmic reticulum aminopeptidase 2)
- ERAP1 (endoplasmic reticulum aminopeptidase 1)
- PRSS1 (serine protease 1)
- ADAM15 (ADAM metallopeptidase domain 15)
- TPSG1 (tryptase gamma 1)
- CPA4 (carboxypeptidase A4)
- CTRL (chymotrypsin like)
- PGA3 (pepsinogen A3)
- ADAMTS2 (ADAM metallopeptidase with thrombospondin type 1 motif 2)
- ADAMTS3 (ADAM metallopeptidase with thrombospondin type 1 motif 3)
- CAPN15 (calpain 15)
- PRSS54 (serine protease 54)
- ADAMTS10 (ADAM metallopeptidase with thrombospondin type 1 motif 10)
- PRSS38 (serine protease 38)
- ADAMTS7 (ADAM metallopeptidase with thrombospondin type 1 motif 7)
- PRSS47P (serine protease 47, pseudogene)
- PRSS3P2 (PRSS3 pseudogene 2)
- NRDC (nardilysin convertase)
- DDI2 (DDI proteasomal shuttling factor 2)
- DDI1 (DDI proteasomal shuttling factor 1)
- ADAM7 (ADAM metallopeptidase domain 7)
- ADAMDEC1 (ADAM like decysin 1)
- DNPEP (aspartyl aminopeptidase)
- ADAMTS14 (ADAM metallopeptidase with thrombospondin type 1 motif 14)
- ADAM21 (ADAM metallopeptidase domain 21)
- CTRB2 (chymotrypsinogen B2)
- TRHDE (thyrotropin releasing hormone degrading enzyme)
- CPA5 (carboxypeptidase A5)
- CAPN12 (calpain 12)
- NPEPL1 (aminopeptidase like 1)
- CPA6 (carboxypeptidase A6)
- CAPN11 (calpain 11)
- PROZ (protein Z, vitamin K dependent plasma glycoprotein)
- ADAM32 (ADAM metallopeptidase domain 32)
- PRSS29P (serine protease 29, pseudogene)
- TPSD1 (tryptase delta 1)
- CAPN7 (calpain 7)
- ADAMTS20 (ADAM metallopeptidase with thrombospondin type 1 motif 20)
- CTRB1 (chymotrypsinogen B1)
- CAPN14 (calpain 14)
- CAPN13 (calpain 13)
- ADAM2 (ADAM metallopeptidase domain 2)
- PGA4 (pepsinogen A4)
- PGA5 (pepsinogen A5)
- CAPN9 (calpain 9)
- ADAMTS12 (ADAM metallopeptidase with thrombospondin type 1 motif 12)
- CELA2A (chymotrypsin like elastase 2A)
- ADAM20 (ADAM metallopeptidase domain 20)
- PRSS21 (serine protease 21)
- ADAM12 (ADAM metallopeptidase domain 12)
- PRSS42P (serine protease 42, pseudogene)
- ERMP1 (endoplasmic reticulum metallopeptidase 1)
- NRIP3 (nuclear receptor interacting protein 3)
- ADAMTS17 (ADAM metallopeptidase with thrombospondin type 1 motif 17)
- CPO (carboxypeptidase O)
- ADAM11 (ADAM metallopeptidase domain 11)
- ADAM18 (ADAM metallopeptidase domain 18)
- ADAMTS6 (ADAM metallopeptidase with thrombospondin type 1 motif 6)
- DPP9 (dipeptidyl peptidase 9)
- ADAMTS18 (ADAM metallopeptidase with thrombospondin type 1 motif 18)
- ADAM28 (ADAM metallopeptidase domain 28)
- ADAM8 (ADAM metallopeptidase domain 8)
- CELA1 (chymotrypsin like elastase 1)
- ADAM29 (ADAM metallopeptidase domain 29)
- CPA2 (carboxypeptidase A2)
- LVRN (laeverin)
- NRIP2 (nuclear receptor interacting protein 2)
- CAPN5 (calpain 5)
- CAPN8 (calpain 8)
- ADAMTS19 (ADAM metallopeptidase with thrombospondin type 1 motif 19)
- PRSS48 (serine protease 48)
- CELA3A (chymotrypsin like elastase 3A)

Genes annotated directly: involved in, IBA (7):
- PRRG2 (proline rich and Gla domain 2)
- PRRG1 (proline rich and Gla domain 1)
- CNDP2 (carnosine dipeptidase 2)
- PAPPA (pappalysin 1)
- PRRG4 (proline rich and Gla domain 4)
- PRRG3 (proline rich and Gla domain 3)
- PCOLCE (procollagen C-endopeptidase enhancer)

Shown not to apply (3):
- CAPN6 (calpain 6): involved in, IBA
- HGF (hepatocyte growth factor): involved in, NAS PMID:2531289
- TINAGL1 (tubulointerstitial nephritis antigen like 1): involved in, IDA PMID:11170462

Complexes and other annotated entities (28):
- Active Protein C complex: involved in, IDA PMID:12029084
- alpha-thrombin complex: involved in, IDA PMID:22457833
- Caspase-8 complex: involved in, IDA PMID:12620240
- CL-LK-MASP1 lectin-protease complex: involved in, IDA PMID:24174618
- CL-LK-MASP2 lectin-protease complex: involved in, IDA PMID:24174618
- Coagulation factor Va-Xa complex: involved in, IDA PMID:14982929
- Coagulation factor VIIa - tissue factor complex: involved in, IDA PMID:18640965
- Coagulation factor VIIIa-IXa complex: involved in, IDA PMID:1730085
- Coagulation factor Xa complex: involved in, IDA PMID:14982929
- Coagulation factor XIa complex: involved in, NAS PMID:10823824
- Coagulation factor XIIa complex: involved in, IDA PMID:18725990
- Complement factor I complex: involved in, IDA PMID:28671664
- Complement factor I-H-C3b complex: involved in, IDA PMID:28671664
- FCN1-MASP1 lectin-protease complex: involved in, IDA PMID:16116205
- FCN1-MASP2 lectin-protease complex: involved in, IDA PMID:16116205
- FCN2-MASP1 lectin-protease complex: involved in, IDA PMID:10679061
- FCN2-MASP2 lectin-protease complex: involved in, IDA PMID:10679061
- FCN3-MASP1 lectin-protease complex: involved in, IDA PMID:11907111
- FCN3-MASP2 lectin-protease complex: involved in, IDA PMID:11907111
- Kallikrein complex: involved in, IDA PMID:874082
- M-Calpain complex: involved in, NAS PMID:28319173
- MBL2-MASP1 lectin-protease complex: involved in, IDA PMID:22691502
- MBL2-MASP2 lectin-protease complex: involved in, IDA PMID:22691502
- Mitochondrial endopeptidase ClpXP complex: involved in, IDA PMID:15522782
- mu-Calpain complex: involved in, NAS PMID:16411745
- Thrombin-Thrombomodulin complex: involved in, NAS PMID:12524220
- Tryptase alpha/beta-1 complex: involved in, IDA PMID:29661938
- Tryptase beta-2 complex: involved in, IDA PMID:15567416

Further genes annotated to more specific terms (68):
- FGB (fibrinogen beta chain)
- CARD8 (caspase recruitment domain family member 8)
- ATP23 (ATP23 metallopeptidase and ATP synthase assembly factor homolog)
- HPR (haptoglobin-related protein)
- MBOAT4 (membrane bound ghrelin O-acyltransferase MBOAT4)
- CLN3 (CLN3 lysosomal/endosomal transmembrane protein, battenin)
- CUZD1 (CUB and zona pellucida like domains 1)
- OGT (O-linked N-acetylglucosamine (GlcNAc) transferase)
- SDE2 (spliceosome associated SDE2)
- HP (haptoglobin)
- CSTL1 (cystatin like 1)
- SLC30A5 (solute carrier family 30 member 5)
- APOH (apolipoprotein H)
- IHH (Indian hedgehog signaling molecule)
- MYRFL (myelin regulatory factor like)
- SEC11C (SEC11 homolog C, signal peptidase complex subunit)
- SLC30A8 (solute carrier family 30 member 8)
- RET (ret proto-oncogene)
- ADGRV1 (adhesion G protein-coupled receptor V1)
- PIDD1 (p53-induced death domain protein 1)
- ATP6AP2 (ATPase H+ transporting accessory protein 2)
- FXN (frataxin)
- PTCH1 (patched 1)
- PSEN1 (presenilin 1)
- RHBDD1 (rhomboid domain containing 1)
- HM13 (histocompatibility minor 13)
- SPPL2B (signal peptide peptidase like 2B)
- MYH9 (myosin heavy chain 9)
- FGG (fibrinogen gamma chain)
- PGK1 (phosphoglycerate kinase 1)
- P4HB (prolyl 4-hydroxylase subunit beta)
- MAFB (MAF bZIP transcription factor B)
- BCHE (butyrylcholinesterase)
- PSEN2 (presenilin 2)
- ERO1B (endoplasmic reticulum oxidoreductase 1 beta)
- PISD (phosphatidylserine decarboxylase)
- USP17L2 (ubiquitin specific peptidase 17 like family member 2)
- PLA2G7 (phospholipase A2 group VII)
- BTRC (beta-transducin repeat containing E3 ubiquitin protein ligase)
- PIK3C3 (phosphatidylinositol 3-kinase catalytic subunit type 3)
- DHH (desert hedgehog signaling molecule)
- ACTMAP (actin maturation protease)
- SRGN (serglycin)
- TM2D3 (TM2 domain containing 3)
- SEC11A (SEC11 homolog A, signal peptidase complex subunit)
- SHH (sonic hedgehog signaling molecule)
- RBMX (RNA binding motif protein X-linked)
- PCSK1N (proprotein convertase subtilisin/kexin type 1 inhibitor)
- PSENEN (presenilin enhancer, gamma-secretase subunit)
- HJV (hemojuvelin BMP co-receptor)
- SPPL3 (signal peptide peptidase like 3)
- NLRP1 (NLR family pyrin domain containing 1)
- FGA (fibrinogen alpha chain)
- SPPL2A (signal peptide peptidase like 2A)
- STOML2 (stomatin like 2)
- RBX1 (ring-box 1)
- PLAUR (plasminogen activator, urokinase receptor)
- MYRF (myelin regulatory factor)
- SPPL2C (signal peptide peptidase like 2C)
- SCG5 (secretogranin V)
- YIPF5 (Yip1 domain family member 5)
- SPCS2 (signal peptidase complex subunit 2)
- PARP1 (poly(ADP-ribose) polymerase 1)
- PRKCQ (protein kinase C theta)
- RCE1 (Ras converting CAAX endopeptidase 1)
- TGFB1 (transforming growth factor beta 1)
- DAG1 (dystroglycan 1)
- VSIR (V-set immunoregulatory receptor)
